# mitochondrial complex V (ATP synthase) deficiency, nuclear type 5

Organism: Homo sapiens
Source: GenCC gene-disease validity submissions

Genes (1):
- ATP5F1D (ATP synthase F1 subunit delta): limited (autosomal recessive, Labcorp Genetics (formerly Invitae)) PMID:29478781; strong (autosomal recessive, G2P) PMID:29478781; strong (autosomal recessive, PanelApp Australia) PMID:29478781

Identifier: MONDO:0020858
